# FOXJ2 (forkhead box J2)

Organism: Homo sapiens
Source: ChEA3 tissue library, colon
Content: genes co-expressed with the factor in samples of this tissue

Co-expressed genes (300):
MECP2, MTCL2, CPSF7, POM121C, NUMBL, USP36, VEZF1, UBAP2L, KLF7, SKI, ZBTB4, ATXN2L, SRGAP2D, POLR2A, TRPC1, NFIC, TMEM121, CALHM2, BCORL1, ZXDB, CHAMP1, DENND5A, WNK1, BCL9L, PDE4A,
POM121, ZNF569, ASAP1, C22orf23, SOX12, NIPAL4, RIPOR1, RP11-686D22.7, MYO5A, SETD1A, RNF111, TSSK3, CHST15, RELA, GATAD2B, CTRL, SF3A1, USB1, HNRNPUL1, RBM24, RP4-657E11.10, CLIP4, TULP3, PLCL1, UBE4B,
ZNF142, MBTPS2, HCFC1, SRRM1, ZNF384, LRFN3, SIN3A, NR3C1, CHST7, FHOD3, ZNF512B, CNOT3, EMC3-AS1, UBASH3B, PCDHGB5, RBMX, TBC1D25, SPART, JHY, TBL1X, RP11-797H7.1, KLHL5, MGRN1, PHF12, ZC3H13,
CREBBP, DKC1, PEAK3, TOX2, CCNK, LTBP3, PDGFRL, CCDC97, RP11-530N7.2, BLTP3A, TEAD1, SLC43A3, ZFP28, TECTA, TAF3, RANBP10, GABRR2, DSE, LZTS2, MAP4, CASC3, TRO, QKI, ACTN1, CBL,
DDX39B, PHC1P1, ANKRD11, NCOA6, BRD4, NINJ1, PHF8, RFLNB, SAP130, TARDBP, EMILIN2, PRDM2, SHISA4, NCKAP5L, TNRC6A, MAMLD1, OXCT2, SRP68, PRRC2A, ZBTB21, SLC41A1, UBE2R2, RPL23A, HUWE1, PCDHAC2,
SHC3, PIP4K2A, SCRN1, ATN1, ZNF618, SF1, RABGGTB, PKN1, NRF1, RBMS1P1, EID1, AC108463.2, SRGAP2, CAMSAP2, ZNF134, MID2, IQSEC1, LDB1, NOP56, MAP2K7, TMOD1, RP11-701H24.9, ZNF385A, LIPI, NFIX,
LRFN1, DNAAF9, UBAP2, NOP58, NUAK1, MSN, CDC25B, SYNE3, NOTCH2, SRCAP, RPRD2, PPRC1, FNBP1, NOX4, ELK3, BAZ2A, PABPC1, PRPF8, STIMATE, CHERP, RFX7, AC129492.1, ROR2, DZIP1L, STX2,
AL590762.11, PACS1, PHF21A, RAI1, SCAF4, CIZ1, CDK14, RP11-724O16.1, XXBAC-B562F10.12, RP11-47G11.2, TLN1, DGKG, ASB1, LAMA2, IGF1R, SUFU, AFF3, RP11-392A14.9, SSH1, ZNF319, KCNAB1, PRPS1, GAS2L1, ANKRD52, WWC2,
EMP3, HNRNPD, RBP7, ZKSCAN8, SZRD1, ITPR1, TBKBP1, AHDC1, EP400, SLC2A3P2, KMT2D, SPINDOC, ABCC1, YLPM1, RP11-477G18.2, RP11-490H24.5, SVIL2P, MTCO1P55, BICD2, MEF2A, ZNF362, CACNA2D1, BRD3, MRPS21P1, UBE2MP1,
CTD-2265D6.2, PCGF7P, KIRREL1, TIAM1, RP11-126O22.10, CDC42EP3, RP11-65E22.2, ADAM19, DCAF1, TAF9B, E2F3, C19orf44, CRTC3, KCND1, AKAP12, RCC2P4, RBMS1, CAV2, PCDHB10, SMTNL2, ZFP36L1, CUEDC1, ARID1A, MDC1, GOLGA8K,
ZNF385B, RP11-710M11.1, SHLD2P3, PGAM1P7, ATP6V1G2, EIF1AD, LAMA5, AFF1, SETD5, MAGEE1, SCAF1, ZYX, CHST11, NCDN, MTND2P33, AOC4P, KCNIP3, PRR12, PLEKHO1, CAMK1, WASF1, RP11-321N4.5, KCNK13, PRAF2, RP11-885L14.1,
WWTR1, TUBG2, SLC29A1, ZEB1, JAZF1, DUSP7, AIRIM, RBPJ, EMD, AMYP1, WI2-89927D4.1, MDFIC, MTNAP1, MYADM, PRMT2IP, EP300, PHC1, ZNF177, UBQLN2, SH2B3, RP11-927P21.6, PCDHGB3, TMEM179, RCBTB2, ERC1
